Transcription factor: RXRG (retinoid X receptor gamma)
Species: Homo sapiens
Database: ChEA3 tissue library, lymphatic
Content: genes co-expressed with the factor in samples of this tissue

Co-expressed genes (300):
PRELP, CRYAB, MFAP4, MXRA8, HSPB3, FXYD1, NDN, LHFPL6, RPE65, SOD3, SMOC2, RERG, APCDD1, ACTA2, RASL12, SFRP1, PHYHIP, CFD, CASQ2, HSPB7, OSR2, TMOD1, FMOD, PDLIM3, ANGPTL1,
COPZ2, DSTN, ATP1A2, HRCT1, LNP1, PLA2G5, CCDC3, SGCG, CPE, CCN5, CLEC3B, SLIT3, PLN, NEXN, CSDC2, PWWP3B, TCEAL1, GSTM5, EDIL3, TPPP3, GLT8D2, HTR3C, SH3BGR, C1QTNF2, PLAC9,
SGCA, OGN, AGTR1, AQP1, PDZRN4, HSPB2-C11orf52, TUBAL3, ECM2, KLF4, CXCL14, HSPB2, HAPLN2, RP11-481H12.1, THBS4, PPP1R14A, SCARA5, TCEAL7, CRTAP, HSPB8, EFEMP2, HOXC10, TNXB, SELENOM, TPM2, SMIM10,
AOC3, MAOB, RIPPLY2, PALM, RPL9P31, HRC, TENT5B, TAGLN, GPC3, PI16, MGP, PODN, OLFML3, PPDPFL, DBNDD2, DCAF12L2, CSRP1, MYLK, GASK1A, PDZRN3, SORBS1, DES, MYL9, IGFBP6, SGCE,
DAB1, MT1M, PALLD, TMEM35A, LRRC3B, NXPH3, CPXM2, FABP3, CNN1, MYLKP1, HIGD1AP11, ACKR3, EGR1, SBSPON, ADCYAP1R1, LTBP4, HMGCLL1, DNAJB5, CTSK, RAB9B, DOK5, OLFML1, ITIH5, TMEM100, GSTA3,
PLPP3, RSPO3, ADGRA2, RP11-309L24.6, BCL2L2, ANGPTL2, ITGA8, ZIC4, LMX1A, C1QTNF7, MYOC, SGCD, DPT, NRN1, ECRG4, ADAM33, PLA2G4A, TCEAL4, LEFTY2, MFAP5, SPARCL1, TCEAL3, SELENOW, SCRG1, FIBIN,
GDF10, MRAS, AC003682.17, COL16A1, MSRB3, RAMP2, TMEM47, C1QTNF1, FBLN2, SPRY2, IL33, TEAD3, C1R, CASKIN2, IRAG1, ELN, PCDHB4, OMD, CAP2, GSC, C1orf54, XG, FILIP1L, ADCY5, ID4,
NPAS4, PNCK, PDE1A, SLC1A7, FAM180B, NPTN, C11orf96, GAS6, INMT, RP11-136C24.3, PLCXD3, CYBRD1, KANK2, PGM5P4, KARS1P2, CHRDL1, MAMDC2, SVEP1, TSPAN7, DCN, EDNRA, PLAAT1, LMOD1, NTN1, NMNAT2,
ARL2, KCNS2, SEL1L2, PDGFC, RRAD, EBF2, CXCL2, DTNA, FHL1, DPYSL3, TIMP4, CHSY1, ZIC1, SELP, CDK15, APOLD1, MYOCD, KLF9, ITGA7, COL6A2, BOC, CKMT2, HPSE2, OXGR1, CPED1,
RP11-145O15.2, HEY2, AEBP1, PLP1, LAPTM4A, COX7A1, GINM1, CFL2, ACTG2, KCNMB1, HNMT, TPM1, NBL1, RP11-341G5.2, FBLN5, RP11-345J13.1, RBM24, AC018738.2, MLF1, LGALS3, RAPGEF4, ANGPTL5, SCARA3, RAMP3, FBLN1,
SYNDIG1, TBX5, PCDHB7, CCN3, BCAM, SMARCD3, NFIL3, EN1, FAXDC2, CTD-2033D24.2, OSR1, GALNT13, ENTREP1, PCOLCE2, APOD, ISLR, ABCA8, THBD, ANKRD29, GSN, PGM5, CD248, SPEG, PCP4L1, MMP28,
KLF11, PDGFRL, VIT, PLAAT5, MXRA7, PPP1R1A, OSBPL1A, CPQ, SNCG, TRIB1, COL6A1, AC013461.1, GADD45B, FUNDC2, MGST3, SOCS3, ADH5, GAS1, DEPP1, CYGB, PLA1A, TNNI3K, RIIAD1, PTGIS, GDF3
